Meningeal calcification
Homo sapiens, Human Phenotype Ontology gene annotations

Calcium deposition affecting the Meninges.

Identifier: HP:0100250
Parent terms: is a Abnormal meningeal morphology; is a Intracranial calcification

Genes with this phenotype in their diseases (1):
- COL11A1 (collagen type XI alpha 1 chain): Marshall syndrome (OMIM:154780)
